PMC9296062-Table 1.XLSX-up Test Vs Control-Unnamed 14
Homo sapiens, Enrichr library Rummagene signatures

Study: PMC9296062
Set type: gene sets mined from supplementary tables of open-access papers
Resource: https://rummagene.com/

Labelled up (28):
- CPSF6 (cleavage and polyadenylation specific factor 6)
- SCAF8 (SR-related CTD associated factor 8)
- EPSTI1 (epithelial stromal interaction 1)
- PTP4A2 (protein tyrosine phosphatase 4A2)
- NFATC3 (nuclear factor of activated T cells 3)
- FNIP1 (folliculin interacting protein 1)
- ETFA (electron transfer flavoprotein subunit alpha)
- PHKB (phosphorylase kinase regulatory subunit beta)
- KMT2E (lysine methyltransferase 2E (inactive))
- ZCCHC7 (zinc finger CCHC-type containing 7)
- RBM39 (RNA binding motif protein 39)
- TBCEL (tubulin folding cofactor E like)
- HP1BP3 (heterochromatin protein 1 binding protein 3)
- OMA1 (OMA1 zinc metallopeptidase)
- CARNMT1 (carnosine N-methyltransferase 1)
- USP3 (ubiquitin specific peptidase 3)
- CNTRL (centriolin)
- CAPN2 (calpain 2)
- PIP4K2A (phosphatidylinositol-5-phosphate 4-kinase type 2 alpha)
- RANBP9 (RAN binding protein 9)
- VPS13C (vacuolar protein sorting 13 homolog C)
- ILKAP (ILK associated serine/threonine phosphatase)
- EMB (embigin)
- CLEC2D (C-type lectin domain family 2 member D)
- MGA (MAX dimerization protein MGA)
- STK39 (serine/threonine kinase 39)
- B4GALT6 (beta-1,4-galactosyltransferase 6)
- ATP5F1C (ATP synthase F1 subunit gamma)
